Organism: Homo sapiens
Source: Harmonizome dataset CCLE Cell Line Gene Expression Profiles
Set type: cell line
Association: gene-cell line associations by differential expression of gene across cell lines
Measurement: gene expression by microarray

High expression (519):
PDE1A, DEFA6, SCGB1D1, FREM2, CSRNP3, PCK1, DLX3, GRIK2, ERMN, NAPG, MAOB, SNX13, HOXA13, LOC284950, CTLA4, CHGB, ESRRG, GPCPD1, HOXA11, KDM7A, FAM167A, CEMIP2, OSBPL6, TSHZ1, DACT1,
PHF14, DLX4, MSX1, HOXA11-AS, DEFA5, INSIG2, PTP4A3, ASCL2, NXPH3, MYRIP, NEGR1, SLC18A1, CPNE9, CKM, SCGB2A1, PDK4, HDAC9, ITPR2, SMG7, ANGPT1, TGM6, PROX1, ATOH8, NADK2, TBCK,
SRRM3, SLC8A2, THRA, CHN2, ZNF407, SATB2, ZBTB18, RAD1, HRH3, HOXA10, IQCH, MYH7B, SCGB1D2, KCNC1, DACH1, ABCC8, NKD1, NCAN, CASD1, SOBP, SACS, NR1D2, CRNKL1, ABHD1, PGAP1,
MSX2, EBF4, AGPAT5, KCNH8, GOLGA6L2, CABS1, TRPM3, TM6SF2, PLCXD3, TPH1, CILP2, PPP1CB, SDK1, KCNK4, GPR155, NRXN1, SEPTIN4, MED23, MAGI1, CHD7, PARD3B, WNT4, PDE11A, URI1, KCNB1,
FGFR1, DLX1, GMPR, DLX2, CGNL1, RAB11FIP2, ZNF596, DOCK3, OTULINL, SPTBN4, PACRG, TDRD6, PEX1, OLA1, CADPS, SUCO, ZNF91, TMEM74B, RPAIN, ATP2B2, PLCD4, FGF8, MEGF11, CDKN1C, ZNF665,
MTMR9, LEMD3, LOC100133039, FEV, GABRB1, C1QTNF3, TUBB1, DAND5, MATCAP2, ATP6V1B2, LINGO1, ASRGL1, KLF14, NTNG2, CRHR1, SCN2A, LINC01549, MT3, PRKRA, PLA2G7, ZNF594, ZNF763, ADAMTSL2, FAM131B, GDAP1L1,
BRD3OS, RAMP2, RBM12B, ERCC3, ZNF704, SRPK3, ZNF559, ARID4A, TPPP3, APCDD1, CACNA2D2, NDRG2, ROR1, NEUROD1, ENY2, CDCA7L, SHC2, ATL1, GIGYF2, TLE1, YPEL4, HR, TOP2A, PCYT1B, SAMD14,
XPO7, CELSR3, PANK1, HAPLN4, SKP2, WRN, SERGEF, STAG1, SPOP, JHY, TIA1, GDAP1, TECRL, BRD3, BSN-DT, PELI1, BSN, RCOR2, BTNL9, WWP1, SLC25A27, DLGAP2, CLVS1, EFNB3, CPVL,
ZNF396, LMBR1, MZF1, HOOK2, NSMF, ADNP, SOX4, SYNGR4, SCN1B, NEUROD2, KISS1R, GRK4, NELFCD, SPMIP5, ZKSCAN7, FBN3, NOTUM, MIOS, HPCA, BRSK2, MTBP, SARM1, ZDHHC22, RGS11, ZNF713,
B3GALNT2, TERF1, VGF, PNMT, ENPP3, NIPSNAP3B, SLC2A12, LRRC4C, C15orf61, GNAL, KDM6B, NAT16, FBXL4, PTCD3, LDB2, CCM2L, DNAJC24, CAMKV, IL22RA1, TNPO2, HPCAL4, SHD, TRAF3, GABRD, TBPL1,
LRRC49, GARNL3, BMP4, UNC13A, RPA4, FDCSP, SCN3B, MIR100HG, THAP10, KIF5B, ZFP3, ZNF236, PTGR3, ZNF252P-AS1, STK35, TP53INP2, SCGB2A2, MAFG-AS1, IP6K2, XPO1, ZNF506, COL2A1, KCNN1, FAXC, BCOR,
ZNF786, LOC100507283, LINC00685, KLC3, ENPP2, DCHS1, LOC100506388, NOTCH4, TMEM151B, C1QTNF4, LOC100505592, AP3M2, YWHAG, GNAS, CXADR, TNKS, STK36, HIP1, CARMIL1, ZNF510, DDAH2, FAM161A, FAN1, MUM1, FNDC5,
ELAVL1, PLEKHM3, WDR35, XRCC5, KDM4C, GSS, CDC14A, RALGAPA1, RAPGEF5, CTNNA2, MADCAM1, ZNF783, COBLL1, TBC1D4, MIR7-3HG, ANKRD46, DMTF1, PARD6G, MINDY3, ZFP37, HDAC2, CASTOR3P, H4C2, MTMR4, LOC100507564,
ELP1, CPAMD8, JPH1, ABHD17B, NPB, SEZ6, REM2, SHF, TSPOAP1, TRMT9B, MAST1, CCN3, FSD1, XKR6, LOC100506351, UBXN7, SCAPER, ARL6IP6, EIF3M, ZNF627, LFNG, CRTAM, AMT, VIP, NINL,
RGL1, TAF2, INTS10, BMX, BTG1, ASPHD2, BRIX1, LY6G6D, EIF1B, BMF, KLHDC1, NUP160, RUNDC3A, LINC00184, SYP, TMEM121, RTL5, TBX3, PLD5, IRAK1BP1, STX1A, ETAA1, PURG, ZNF212, KRIT1,
BTBD17, PRDX2, ST18, SOX12, CABP7, RMST, LOC100128288, ZNF551, ID1, LOC692247, PRAC2, PROX1-AS1, SIM2, OBSL1, BRD7, MSANTD2, CCDC177, ADSS1, TMEM145, ZNF776, GRIP1, DMTN, ANK2, B3GAT1, NISCH,
RANBP2, ENPP1, ZNF426, CAMK2N2, MGC16142, CLHC1, TGIF1, FXYD6, CNTN6, ERICH1, DHPS, EPHA8, ZNF302, SERPINI1, WIF1, FLJ22184, CDK5R1, CLASP2, CCAR2, QSOX2, ZNF337, MNT, CELF5, GNG4, EPC2,
ARL6, VAV2, TBC1D32, LCN12, VPS13B, KIAA1549, CACNG7, NAA40, LOC643201, NPC1L1, COL22A1, RRAGB, ACSL6, FASLG, ADGRL1, KLHDC10, SERTAD4, PCED1A, SS18L1, ZNF253, IGSF9, FBXO15, TTC32, DIAPH2, SLC16A14,
TTI1, UBN2, PJVK, LRFN3, VASH2, ASPSCR1, IDH2, TOP2B, SIN3B, NRXN2, ID2, SCAMP5, RBP1, CA11, SCN3A, ANKS1A, PAPOLG, CCDC142, HMBOX1, ZNF562, THTPA, FZD3, FBXO11, CEP44, MAML2,
NR2C2, SRI, CSPG5, CHRNA1, ZNF609, KLHDC8A, RSBN1L, RAD51D, AGAP3, PCSK1, FMC1, HAR1A, MELTF-AS1, DHX40, CDK5RAP3, LOC730101, NCOA6, SEMA3A, RB1CC1, ARB2A, CHST13, SPMIP6, BOLA3-DT, PRMT6, NRTN,
MEX3D, MAU2, CNOT7, PLCB1, RNASE4, ZNF287, MAST3, ZNF558, ANKDD1A, DEFB1, C20orf204, HNRNPA1, LRRTM2, ASGR1, COLGALT2, TMED4, RHBDL3, MBTD1, TECTA

Low expression (432):
BTF3, SLC30A5, PELO, CERT1, CDK7, APOBEC3A, KGD4, MOCS2, NDUFS4, MLEC, BCAS1, PSMD9, TAF9, VPS29, POC5, RAB35, NEU1, LYLDT1, AP1B1, SRP19, PES1, OR10H1, SACK1E, CDC42SE1, PHF5A,
BCO1, OR1A2, ZDHHC7, LHX9, WFDC13, IPO11, ETF1, PRKACG, DHX36, ERP29, TLR2, TANGO2, PRDM9, BTF3P11, ASCC2, DHX29, CAP1, INSL4, GSC2, CELA3B, SLC38A9, SLC13A2, GNG5, SIL1, SPATA22,
LINC00619, MED8, TBC1D10A, FXYD4, HTR4, ISCU, PNLIP, DRC11, CIMAP1A, TAF5L, SRA1, UFD1, PWP1, MTREX, UTP15, HPR, SPRING1, USP12, HMGXB3, MPHOSPH6, TAFA5, DIMT1, GIN1, GPR17, DENND2C,
TNPO1, MYH9, SLC7A6OS, GFER, ERBIN, HSPA9, MED15, SPACA7, EIF3D, EIF2B1, TXNRD1, UPB1, UPK2, CSMD1, RMDN3, NOX4, GOLGA3, FBLL1, IL36RN, REEP5, TNFRSF1A, AZGP1P1, KCNH1, KLHL26, DDX54,
UTS2R, SH3BGRL, CWC27, SFSWAP, MAP3K1, TXNL4B, TXK, SAR1B, NDUFA12, GUCD1, TMEFF2, ABHD12B, PHF11, POSTN, ITPRID1, APC, LOC286114, LOC441666, KIF2A, CADM2, LMAN1L, SSX5, GFM2, BARX1, OGFOD2,
MRPS27, PCDHA3, LINC00347, COX7C, PAEP, SMIM15, KCTD10, CPLANE2, ADAM6, SFMBT2, CHMP1A, DRG1, NOPCHAP1, CSNK1A1, PLBD2, MPIG6B, TRIM21, RNF34, TSR3, NRAP, SIRT6, CXCR2, PARP10, GLTP, POC1B,
RAD17, C4orf17, FLJ32955, ATL3, SLC28A3, IL1B, ZNF300P1, PLA2G15, PSMB10, ATP6V0D1, NFKB1, MMP19, ALDOA, WWC3, FFAR4, ZNF385D, AVPR1A, POLR3C, OTOF, CCDC69, PPWD1, TCIRG1, EDDM3A, CFLAR, C11orf87,
SEC24A, ATOX1, TMEM167A, LILRA5, SEC22B, IK, UBE2L3, AHSP, TMEM50A, PTGDS, GYS2, IQCF2, IL2RA, LINC00092, MFSD12, ADIRF, IL26, ALDOB, POLK, APOBR, DIABLO, MUSK, PFDN1, MID1IP1, CACTIN,
TREML3P, PIP, STK40, NAPSA, DGKB, LRRC59, DHX37, LOC100129617, SSH1, SP100, NAPSB, PCSK7, EMC8, SPAG16, ENAM, NUP37, KIF6, ALPI, SLC39A4, UTP4, NOL12, LOC100506406, NCLN, PRAF2, AMDHD2,
ASCL1, MIP, MAP1LC3C, EIF2D, GPR26, BFSP2, DERL3, CD86, IFI35, VIPR2, IL22, KLHL36, SREK1, WASHC4, MRPL54, NAGS, YIPF5, DENND1B, XPNPEP3, TACR1, SLC5A8, UBE2NL, RITA1, SNRPF, ERCC8,
SHISA5, SUCLG1, LOC646268, CCKAR, ADM2, BOC, DNASE1L3, BRAP, GPBP1, SLC18A3, PNPLA1, ARPC2, AP1G1, GUK1, KRT17, POP5, TRIM31, NUDT4, DAZAP2, RTCB, C4orf33, UBE2QL1, TBC1D21, LOC100130458, WWP2,
HEPH, BEX3, COMT, LOC100126784, C16orf54, TCAP, VPS4A, CCDC196, SERPINB4, ZFP36L1, RBM19, CYB5B, CORO1C, APRT, ADRM1, GARIN5B, PSORS1C1, RAPSN, COX4I1, LOC93622, DHDDS, EP400, PLAAT2, NAA10, DHX38,
SPATS1, NMI, C10orf53, LOC100132735, CLIP1, SLC11A1, MSMB, TRPM1, C20orf141, RAB21, DIAPH1, NFASC, AAK1, LOC285423, EEA1, SLC15A4, SLC4A1, TXNDC11, TLR5, C10orf90, KIF26B, CD6, LINC00477, ZCCHC9, APOL5,
GLUD2, SLC25A3, CXorf65, HMCN2, PSKH2, TCEA2, GPT, OXT, RTL8C, ST8SIA3, BRMS1, PISD, ORM2, APOA1, OSGIN1, PPP6R1, TTTY14, IBSP, ANXA11, SOX3, SLC39A8, SLC7A14, EFHD2, DGKI, C1QTNF7,
CST7, SOAT2, PUS1, LDHC, HARS1, TMEM74, MRTFA, LOC340074, PDYN, KY, GCN1, FICD, SLC61A1, LOC100506358, G3BP1, FYB2, CFAP91, TRABD2A, ENTHD1, PCDHB17P, CNTN5, S100A12, PGAM5, RER1, SACK1A,
FZR1, PPIL2, CD96, KL, SLC5A9, SYNPO2, CMC2, EPCIP, SMAD5-AS1, CTU2, CT62, SLC34A1, ANKRD13A, STAT6, PHF24, SETD4, KARS1, TMEM208, MRPL58, TMC5, RADIL, PGLYRP1, HNF1A, CHRNA4, BCL2L13,
CCDC116, PI4KB, MBL2, CLTB, AKR1B1, ZNF683, MDM2, ICOSLG, WFIKKN1, SDHB, VWA5B1, MYL10, FAM76A, TCTN2, RNF150, PLG, FAT2, SETD9, USP15, LOC284080, ANKS4B, MON1B, ARL1, XRCC4, WFDC11,
GDPD2, TCHP, VDR, ROBO4, ASMTL-AS1, SPMAP2, MIR22HG

Gene list: ECC10
A immortal human stomach-derived cell line cell that has the characteristics: Small cell gastrointestinal carcinoma with c-myc overexpression. Cell growth is slow. (Cell Line Ontology, CLO_0050796)
